Organism: Rattus norvegicus
Source: Alliance of Genome Resources disease annotations
Evidence codes: IEA electronic annotation

Associated genes (1):
- Psmc5 (proteasome 26S subunit, ATPase 5): implicated via orthology, IEA based on PSMC5 (Hsa)

Disease: Yu-Kury neurodevelopmental syndrome
An autosomal dominant intellectual developmental disorder characterized by developmental delay, speech delay, motor delay, and intellectual disability that has material basis in heterozygous mutation in the PSMC5 gene on chromosome 12q23.
Identifier: DOID:0070695
Parent terms: is a autosomal dominant intellectual developmental disorder
